# lysophosphatidic acid binding

Organism: Macaca mulatta
Source: Gene Ontology annotations
Aspect: molecular function
Evidence codes: IBA biological aspect of ancestor; IEA electronic annotation

Binding to lysophosphatidic acid (LPA), a phospholipid derivative that acts as a potent mitogen due to its activation of high-affinity G protein-coupled receptors.

Genes annotated directly (1):
- GAP43 (growth associated protein 43): enables, IBA

Genes annotated directly: enables, IEA (6):
CLN6, LPAR4, PNPLA3, PPT1, TPP1, VIL1

Identifier: GO:0035727
Synonyms: LPA binding
Parent terms: is a phospholipid binding; is a anion binding; is a carbohydrate derivative binding
